Compound: PD086089
Species: Homo sapiens
Database: Probes & Drugs

Targets (11):
- CA1 (carbonic anhydrase 1): biochemical pActivity 7.48
- CA12 (carbonic anhydrase 12): biochemical pActivity 8.59
- CA13 (carbonic anhydrase 13): biochemical pActivity 7.17
- CA14 (carbonic anhydrase 14): biochemical pActivity 7.98
- CA2 (carbonic anhydrase 2): biochemical pActivity 7.5
- CA4 (carbonic anhydrase 4): biochemical pActivity 7.01
- CA5A (carbonic anhydrase 5A): biochemical pActivity 7.19
- CA5B (carbonic anhydrase 5B): biochemical pActivity 7.64
- CA6 (carbonic anhydrase 6): biochemical pActivity 7.12
- CA7 (carbonic anhydrase 7): biochemical pActivity 8.08
- CA9 (carbonic anhydrase 9): biochemical pActivity 9.0
